Organism: Homo sapiens
Source: Enrichr library GTEx Tissues V8 2023
Set type: genes expressed above or below average in a tissue or tissue sample
Resource: https://gtexportal.org/home/

Up-regulated or higher (39):
CDX2, MLN, MAB21L2, GALR2, CCL11, HOXA13, MUC12, P2RY14, NTSR1, NKX3-2, NXPE4, HOXB5, URAD, NPY4R, TRIM31, PDE9A, PTGDR2, GALNT12, PIGZ, NXPE1, JCHAIN, HHLA2, NKX2-3, TSPAN1, GREM2,
PLA2G2C, ZACN, SLC26A3, HEPH, ADAMDEC1, PRR15, ISX, HAND1, HOXA6, CCL8, GPR35, LYPD8, TMEM236, GLP2R

Gene set: Colon - Transverse Female 60-69
